Ldlr Mutation
Homo sapiens, Harmonizome dataset DisGeNET Gene-Disease Associations

Link: https://www.disgenet.org/browser/0/1/0/C3888506
Set type: disease
Association: gene-disease associations curated from genetic association studies
Measurement: genetic association by data aggregation from genome-wide association and other genetic association studies

Genes (9):
PCSK9, APOB, LDLRAP1, APOE, ADH1A, ABCC6, APOA2, FGF21, LDLR
